# dendrite terminus (GO:0044292)

Organism: Homo sapiens
Source: miEAA, GO Annotations indirect mature

microRNAs (1):
hsa-miR-148b-3p
